Organism: Homo sapiens
Source: ChEA3 tissue library, lung
Content: genes co-expressed with the factor in samples of this tissue

Co-expressed genes (300):
SNRNP40, RPS15, WRAP53, PIK3R4, RPF1, MAIP1, GPATCH3, PPP1CA, FLAD1, REEP4, EFNA4, LMAN2L, TRAIP, INTS9, TBL2, PPIH, CHCHD3, CPNE1, ZCCHC7, DRG2, TMEM79, AAAS, TUT1, WDR46, HSPE1,
MRPL44, ATP5MC2, CIAPIN1, LNP1, DPAGT1, ACAD9, RNF25, ZNHIT6, PPAN, ZNF775, BCKDHA, NAGS, RP5-862P8.3, HNRNPC, MRPL24, ELAC2, PDSS1, HCG4P7, USP39, ACTL10, MECR, TOP3B, PIGU, TXNDC12, PUSL1,
PSRC1, ZC3HC1, FAM117A, AGK, COMMD3-BMI1, CCR10, TMCO6, ADGRF3, RP11-341D18.6, EXOSC10, RP11-1021N1.1, RPIA, RRP9, TADA1, SDR39U1, KCTD13, ELP3, AAR2, SF3A3, CLNS1A, COX8A, PMS2P4, NPRL2, MIIP, RBM45,
GSS, MAGOH, RFC5, DHRS7B, TOE1, COX6A1, TRMT11, DAXX, RPP38, ADCK5, NDUFAF7, RNF121, RPSAP1, ALG6, PMS2, ALKBH1, HENMT1, RP11-864I4.1, DAP3, CAPZA1, ERI3, CTD-2583A14.10, ASPHD1, SF3B4, EIPR1,
AUP1, EIF2B1, TTC27, XXBAC-BPG181M17.5, XXBAC-BPG248L24.12, ATXN7L2, RUVBL1, LRSAM1, AC006486.9, TXN, PFDN2, CCDC137, PITPNB, ALG8, DCLRE1B, WDR4, RP1-169K13.3, TRIM21, TFB2M, DUSP12, UFSP1, DOHH, FIP1L1, NAA80, AURKB,
MAP10, POLR3B, PEX14, TIGAR, SF3B6, TROAP, NOP2, POLR3GL, SNCB, DHX37, PAXX, GLOD4, RAD54L, TAB1, NOC4L, KIF22, ASCC1, NUP88, OTUD6B, GTF2E1, ANKRD39, BRME1, PANK4, PIGT, DNAJC11,
FMOD, ZBTB49, CCDC61, RP11-474G23.1, FAM86KP, CKS1B, MED29, RCC1, FANCG, SIGMAR1, SDAD1, TTI1, NDUFS2, ISL2, PPOX, ZNF830, H4C3, NAT9, CKMT2, RNF123, RPS6KB2, WDR70, RAD51AP1, TOMM20L, COA4,
AC009133.22, PIBF1, AAMP, HAPLN2, RMND1, SLC45A1, ZNF586, CCL7, NOP58, ZNF174, DAMA-236L13.20, HARS2, HNRNPA1P58, ZFR, ITFG2, SPATA2, GBX2, ABCC11, C14orf119, MELK, ATP6V0E2, FASTK, CTPS1, METTL18, ATP5PB,
EXOSC9, GALT, PFDN6, ACTG1P20, MYBBP1A, RP11-762I7.5, PMS2P7, RP11-109L13.5, ZNF30, DDX12P, GRHPR, UQCC6, GAPDH, ZSCAN21, UBE2T, GPANK1, KRTCAP2, RP11-196G11.1, CCDC71, MPV17, RAE1, COPS7A, MRPL10, AC037459.4, FAHD2A,
MSH2, GDF9, MRPL39, PRIM1, GRWD1, RTKN, FAM43B, POLR1E, CDCA3, ACOT8, SNRPA, BCLAF1P2, TRMT10C, CCL2, RNF216, DDX31, DDX27, MTHFD1, CTNNBL1, KIF4B, APEH, EXOSC3, OR10AE3P, GBA1, OCEL1,
MED21, SSR2, LHPP, MRPS30, TMEM69, MAP2K5, UBL7, CALR3, WDR48, ZNF625-ZNF20, ORC5, RRP7BP, COX7A2, PSMD1, RCN3, COX10, DPP3, NCSTN, PMF1-BGLAP, C2orf42, POLR3C, FAF2, MRM1, ZNF398, GPR19,
CDPF1, PRPF31, PHF23, ATPAF2, UBE2C, HSPA14, CCDC51, HJURP, NIF3L1, NDOR1, TPM3, BUD13, OSGEPL1, RPL35, RPA2, MSX2P1, FANCA, HMGB1P19, AC145212.1, BUB1, CTD-2139B15.1, ERCC3, TMEM35B, SIRT6, HPF1

Transcription factor: ZNF691 (zinc finger protein 691)
